GO term: 4-hydroxybenzoate-CoA ligase activity
Species: Arabidopsis thaliana
Database: Gene Ontology annotations
Description: Catalysis of the reaction: ATP + 4-hydroxybenzoate + CoA = AMP + diphosphate + 4-hydroxybenzoyl-CoA.
Identifier: GO:0018859
Parent terms: is a CoA-ligase activity
Aspect: molecular function
Evidence codes: EXP inferred from experiment; IEA electronic annotation

Genes annotated directly (1):
- AT4G19010 (AMP-dependent synthetase and ligase family protein): enables, EXP PMID:24838974; IEA
